Organism: Rattus norvegicus
Source: Gene Ontology annotations
Aspect: biological process
Evidence codes: ISO sequence orthology

Genes annotated directly (2):
- Ctnnb1 (catenin beta 1): acts upstream of or within, ISO
- Wnt7b (Wnt family member 7B): acts upstream of or within, ISO

GO term: renal outer medulla development
The process whose specific outcome is the progression of the renal outer medulla over time, from its formation to the mature structure. The renal outer medulla is the region of the kidney that lies between the renal cortex and the renal inner medulla.
Identifier: GO:0072054
Synonyms: outer renal medulla development
Parent terms: is a animal gross anatomical part developmental process; part of kidney development
